Organism: Escherichia coli K-12
Source: Gene Ontology annotations
Aspect: molecular function
Evidence codes: IEA electronic annotation

Genes annotated directly: enables, IEA (4):
artI, artJ, glnH, tcyJ

GO term: ligand-gated monoatomic ion channel activity
Enables the transmembrane transfer of an ion by a channel that opens when a specific ligand has been bound by the channel complex or one of its constituent parts.
Identifier: GO:0015276
Parent terms: is a monoatomic ion channel activity; is a ligand-gated channel activity
